GO term: N-acetylneuraminate metabolic process
Species: Homo sapiens
Database: Gene Ontology annotations
Description: The chemical reactions and pathways involving N-acetylneuraminate, the anion of 5-(acetylamino)-3,5-dideoxy-D-glycero-D-galacto-non-3-ulosonic acid.
Identifier: GO:0006054
Synonyms: N-acetylneuraminate metabolism
Parent terms: is a amino sugar metabolic process; is a carboxylic acid metabolic process
Child terms with annotated genes: N-acetylneuraminate catabolic process (6); N-acetylneuraminate biosynthetic process (3)
Aspect: biological process
Evidence codes: IDA direct assay; IEA electronic annotation; ISS sequence or structural similarity

Genes annotated directly (2):
- ST6GAL1 (ST6 beta-galactoside alpha-2,6-sialyltransferase 1): involved in, IDA PMID:23999306
- ST3GAL1 (ST3 beta-galactoside alpha-2,3-sialyltransferase 1): involved in, ISS

Genes annotated directly: involved in, IEA (5):
- SLC35A1 (solute carrier family 35 member A1)
- GNE (glucosamine (UDP-N-acetyl)-2-epimerase/N-acetylmannosamine kinase)
- CMAS (cytidine monophosphate N-acetylneuraminic acid synthetase)
- NANP (N-acetylneuraminic acid phosphatase)
- NANS (N-acetylneuraminate synthase)

Further genes annotated to more specific terms (6):
- AMDHD2 (amidohydrolase domain containing 2)
- NPL (N-acetylneuraminate pyruvate lyase)
- NAGK (N-acetylglucosamine kinase)
- RENBP (renin binding protein)
- GNPDA1 (glucosamine-6-phosphate deaminase 1)
- GNPDA2 (glucosamine-6-phosphate deaminase 2)
